Gene list: GOBP_DNA_BIOSYNTHETIC_PROCESS
Species: Homo sapiens
Database: MSigDB 2026.2.Hs, GO biological process
Description: DNA biosynthetic process
Exact source: GO:0071897

Members (147):
- ACD (ACD shelterin complex subunit and telomerase recruitment factor)
- ANKRD1 (ankyrin repeat domain 1)
- ATM (ATM serine/threonine kinase)
- ATR (ATR checkpoint kinase)
- CCNA2 (cyclin A2)
- CCT2 (chaperonin containing TCP1 subunit 2)
- CCT3 (chaperonin containing TCP1 subunit 3)
- CCT4 (chaperonin containing TCP1 subunit 4)
- CCT5 (chaperonin containing TCP1 subunit 5)
- CCT6A (chaperonin containing TCP1 subunit 6A)
- CCT7 (chaperonin containing TCP1 subunit 7)
- CCT8 (chaperonin containing TCP1 subunit 8)
- CDKN1A (cyclin dependent kinase inhibitor 1A)
- CDKN2D (cyclin dependent kinase inhibitor 2D)
- CHRAC1 (chromatin accessibility complex subunit 1)
- CHTF18 (chromosome transmission fidelity factor 18)
- CHTF8 (chromosome transmission fidelity factor 8)
- CNOT12 (CCR4-NOT transcription complex subunit 12)
- CTC1 (CST telomere replication complex component 1)
- CTNNB1 (catenin beta 1)
- DACH1 (dachshund family transcription factor 1)
- DCP2 (decapping mRNA 2)
- DKC1 (dyskerin pseudouridine synthase 1)
- DNTT (DNA nucleotidylexotransferase)
- DSCC1 (DNA replication and sister chromatid cohesion 1)
- DTL (denticleless E3 ubiquitin protein ligase adapter)
- DUSP1 (dual specificity phosphatase 1)
- EXOSC10 (exosome component 10)
- FAAP20 (FA core complex associated protein 20)
- FBXO4 (F-box protein 4)
- FGF2 (fibroblast growth factor 2)
- FGFR4 (fibroblast growth factor receptor 4)
- GAR1 (GAR1 ribonucleoprotein)
- GNL3L (G protein nucleolar 3 like)
- HGF (hepatocyte growth factor)
- HMBOX1 (homeobox containing 1)
- HNRNPA1 (heterogeneous nuclear ribonucleoprotein A1)
- HNRNPC (heterogeneous nuclear ribonucleoprotein C)
- HNRNPD (heterogeneous nuclear ribonucleoprotein D)
- HNRNPU (heterogeneous nuclear ribonucleoprotein U)
- HROB (homologous recombination factor with OB-fold)
- HSP90AA1 (heat shock protein 90 alpha family class A member 1)
- HSP90AB1 (heat shock protein 90 alpha family class B member 1)
- HSP90AB3P (heat shock protein 90 alpha family class B member 3, pseudogene)
- HTR2A (5-hydroxytryptamine receptor 2A)
- ING4 (inhibitor of growth family member 4)
- ING5 (inhibitor of growth family member 5)
- JADE1 (jade family PHD finger 1)
- JADE2 (jade family PHD finger 2)
- JADE3 (jade family PHD finger 3)
- KAT7 (lysine acetyltransferase 7)
- KCNK2 (potassium two pore domain channel subfamily K member 2)
- LIG1 (DNA ligase 1)
- LIG3 (DNA ligase 3)
- LIG4 (DNA ligase 4)
- MAD2L2 (mitotic arrest deficient 2 like 2)
- MEAF6 (MYST/Esa1 associated factor 6)
- MRE11 (MRE11 double strand break repair nuclease)
- NAF1 (nuclear assembly factor 1 ribonucleoprotein)
- NAT10 (N-acetyltransferase 10)
- NHP2 (NHP2 ribonucleoprotein)
- NIBAN2 (niban apoptosis regulator 2)
- NOP10 (NOP10 ribonucleoprotein)
- NOX4 (NADPH oxidase 4)
- NPPC (natriuretic peptide C)
- NYNRIN (NYN domain and retroviral integrase containing)
- PARN (poly(A)-specific ribonuclease)
- PARP10 (poly(ADP-ribose) polymerase family member 10)
- PARP3 (poly(ADP-ribose) polymerase family member 3)
- PCLAF (PCNA clamp associated factor)
- PCNA (proliferating cell nuclear antigen)
- PDGFB (platelet derived growth factor subunit B)
- PDGFRB (platelet derived growth factor receptor beta)
- PIF1 (PIF1 5'-to-3' DNA helicase)
- PINX1 (PIN2 (TERF1) interacting telomerase inhibitor 1)
- PML (PML nuclear body scaffold)
- POLA1 (DNA polymerase alpha 1, catalytic subunit)
- POLB (DNA polymerase beta)
- POLD1 (DNA polymerase delta 1, catalytic subunit)
- POLD2 (DNA polymerase delta 2, accessory subunit)
- POLD3 (DNA polymerase delta 3, accessory subunit)
- POLD4 (DNA polymerase delta 4, accessory subunit)
- POLDIP2 (DNA polymerase delta interacting protein 2)
- POLE (DNA polymerase epsilon, catalytic subunit)
- POLE2 (DNA polymerase epsilon 2, accessory subunit)
- POLE3 (DNA polymerase epsilon 3, accessory subunit)
- POLE4 (DNA polymerase epsilon 4, accessory subunit)
- POLG (DNA polymerase gamma, catalytic subunit)
- POLG2 (DNA polymerase gamma 2, accessory subunit)
- POLH (DNA polymerase eta)
- POLI (DNA polymerase iota)
- POLK (DNA polymerase kappa)
- POLL (DNA polymerase lambda)
- POLM (DNA polymerase mu)
- POLN (DNA polymerase nu)
- POLQ (DNA polymerase theta)
- POT1 (protection of telomeres 1)
- PRIMPOL (primase and DNA directed polymerase)
- PRKD2 (protein kinase D2)
- PTGES3 (prostaglandin E synthase 3)
- RAD50 (RAD50 double strand break repair protein)
- RCHY1 (ring finger and CHY zinc finger domain containing 1)
- REV1 (REV1 DNA directed polymerase)
- REV3L (REV3 like, DNA directed polymerase zeta catalytic subunit)
- RFC1 (replication factor C subunit 1)
- RFC2 (replication factor C subunit 2)
- RFC3 (replication factor C subunit 3)
- RFC4 (replication factor C subunit 4)
- RFC5 (replication factor C subunit 5)
- RPA1 (replication protein A1)
- RRM1 (ribonucleotide reductase catalytic subunit M1)
- RRM2 (ribonucleotide reductase regulatory subunit M2)
- RRM2B (ribonucleotide reductase regulatory TP53 inducible subunit M2B)
- SIRT1 (sirtuin 1)
- SMG5 (SMG5 nonsense mediated mRNA decay factor)
- SMG6 (SMG6 nonsense mediated mRNA decay factor)
- SMOC2 (SPARC related modular calcium binding 2)
- SPATA22 (spermatogenesis associated 22)
- SPRTN (SprT-like N-terminal domain)
- STN1 (STN1 subunit of CST complex)
- SYCP1 (synaptonemal complex protein 1)
- TCP1 (t-complex 1)
- TEN1 (TEN1 subunit of CST complex)
- TENT4B (terminal nucleotidyltransferase 4B)
- TEP1 (telomerase associated protein 1)
- TERF1 (telomeric repeat binding factor 1)
- TERF2 (telomeric repeat binding factor 2)
- TERF2IP (TERF2 interacting protein)
- TERT (telomerase reverse transcriptase)
- TINF2 (TERF1 interacting nuclear factor 2)
- TK1 (thymidine kinase 1)
- TNF (tumor necrosis factor)
- TNKS (tankyrase)
- TNKS2 (tankyrase 2)
- TP53 (tumor protein p53)
- TYMS (thymidylate synthetase)
- USP1 (ubiquitin specific peptidase 1)
- USP10 (ubiquitin specific peptidase 10)
- USP43 (ubiquitin specific peptidase 43)
- VCP (valosin containing protein)
- VEGFA (vascular endothelial growth factor A)
- WRAP53 (WD repeat containing antisense to TP53)
- WRN (WRN RecQ like helicase)
- WRNIP1 (WRN helicase interacting protein 1)
- XRCC5 (X-ray repair cross complementing 5)
- XRN1 (5'-3' exoribonuclease 1)
- ZBTB1 (zinc finger and BTB domain containing 1)
